PD080863
Homo sapiens, Probes & Drugs

Targets (4):
- AURKB (aurora kinase B): biochemical pActivity 5.72
- CYP3A4 (cytochrome P450 family 3 subfamily A member 4): biochemical pActivity 7.22
- INCENP (inner centromere protein): biochemical pActivity 5.72
- TTK (TTK protein kinase): biochemical pActivity 8.7
